Organism: Mus musculus
Source: Gene Ontology annotations
Aspect: cellular component
Evidence codes: IBA biological aspect of ancestor; IDA direct assay; IEA electronic annotation; IMP mutant phenotype; ISO sequence orthology

Genes annotated directly (7):
- Aplp2 (amyloid beta precursor-like protein 2): is active in, IDA (part of cerebral cortex) PMID:28450540; IMP (part of cerebral cortex) PMID:28450540
- Fmr1 (fragile X messenger ribonucleoprotein 1): located in, ISO
- Oprd1 (opioid receptor, delta 1): is active in, ISO; IEA
- Oprm1 (opioid receptor, mu 1): is active in, ISO
- Ppfia1 (protein tyrosine phosphatase, receptor type, f polypeptide (PTPRF), interacting protein (liprin), alpha 1): is active in, ISO
- Ppp1r9b (protein phosphatase 1, regulatory subunit 9B): is active in, ISO; IEA
- Synpo (synaptopodin): is active in, IBA; ISO

Further genes annotated to more specific terms (2):
Clstn1 Chrna7

GO term: spine apparatus
A specialization of the endomembrane system found in some classes of dendritic spines consisting of two or more closely apposed lamellae with interspersed electron dense material. The endomembrane component is continuous with the smooth endoplasmic reticulum.
Identifier: GO:0097444
Parent terms: is a membrane-bounded organelle; part of endomembrane system; part of dendritic spine
Child terms with annotated genes: spine apparatus membrane (2)
